Organism: Mus musculus
Source: miEAA, GO Annotations indirect mature

microRNAs (5):
- mmu-miR-124-3p
- mmu-miR-327
- mmu-miR-340-5p
- mmu-miR-539-5p
- mmu-miR-706

microRNA set: action potential initiation (GO:0099610)
